GMNN
Homo sapiens, miEAA, miRTarBase mature

microRNAs (21):
- hsa-miR-6851-5p
- hsa-miR-26b-5p
- hsa-miR-324-5p
- hsa-miR-4282
- hsa-miR-4709-5p
- hsa-miR-132-3p
- hsa-miR-7847-3p
- hsa-miR-513c-5p
- hsa-miR-3133
- hsa-miR-3689d
- hsa-miR-545-5p
- hsa-miR-3681-5p
- hsa-miR-212-3p
- hsa-miR-193b-3p
- hsa-miR-6849-5p
- hsa-miR-4511
- hsa-miR-449a
- hsa-miR-514b-5p
- hsa-miR-5571-5p
- hsa-miR-421
- hsa-miR-449b-5p
